Organism: Bos taurus
Source: Gene Ontology annotations
Aspect: biological process
Evidence codes: IEA electronic annotation; ISS sequence or structural similarity

Genes annotated directly (3):
- OTULIN: involved in, IEA
- CYLD (CYLD lysine 63 deubiquitinase): involved in, ISS
- SPATA2 (spermatogenesis associated 2): involved in, IEA

GO term: protein linear deubiquitination
A protein deubiquitination process in which a linear polymer of ubiquitin, formed by the amino-terminal methionine (M1) of one ubiquitin molecule and by the carboxy-terminal glycine (G76) of the next, is removed from a protein.
Identifier: GO:1990108
Parent terms: is a protein deubiquitination
